Disease: holoprosencephaly
Species: Xenopus laevis
Database: Alliance of Genome Resources disease annotations
Description: A congenital nervous system abnormality characterized by failed or incomplete separation of the forebrain early in gestation; it is accompanied by a spectrum of characteristic craniofacial anomalies.
Identifier: DOID:4621
Synonyms: alobar holoprosencephalies; alobar holoprosencephaly; arhinencephalies; Arhinencephaly; DeMyer sequence; Holoprosencephalies
Parent terms: is a chromosomal disease; is a syndrome; is a congenital nervous system abnormality; is a Agenesis of Corpus Callosum; is a Multiple Abnormalities; is a Craniofacial Abnormalities
Child terms with annotated genes: agnathia-otocephaly complex (2); Holoprosencephaly 13, X-linked (2); holoprosencephaly 12 (2); holoprosencephaly 2 (2); holoprosencephaly 9 (2); holoprosencephaly 3 (2); holoprosencephaly 7 (2); holoprosencephaly 11 (2); holoprosencephaly 5 (2); holoprosencephaly 4 (2)
Evidence codes: IEA electronic annotation

Associated genes (12):
- plch1.L (phospholipase C eta 1 L homeolog): implicated via orthology, IEA based on PLCH1 (Hsa)
- plch1.S (phospholipase C eta 1 S homeolog): implicated via orthology, IEA based on PLCH1 (Hsa)
- ptch1.L (patched 1 L homeolog): implicated via orthology, IEA based on PTCH1 (Hsa)
- ptch1.S (patched 1 S homeolog): implicated via orthology, IEA based on PTCH1 (Hsa)
- shh.L (sonic hedgehog L homeolog): implicated via orthology, IEA based on SHH (Hsa)
- shh.S (sonic hedgehog S homeolog): implicated via orthology, IEA based on SHH (Hsa)
- six3.L (SIX homeobox 3 L homeolog): implicated via orthology, IEA based on SIX3 (Hsa)
- six3.S (SIX homeobox 3 S homeolog): implicated via orthology, IEA based on SIX3 (Hsa)
- tgif1.L (TGFB induced factor homeobox 1 L homeolog): implicated via orthology, IEA based on TGIF1 (Hsa)
- tgif1.S (TGFB induced factor homeobox 1 S homeolog): implicated via orthology, IEA based on TGIF1 (Hsa)
- zic2.L (Zic family member 2 L homeolog): implicated via orthology, IEA based on ZIC2 (Hsa)
- zic2.S (Zic family member 2 S homeolog): implicated via orthology, IEA based on ZIC2 (Hsa)

Further genes annotated to more specific terms (10):
cdon.S prrx1.S prrx1.L stag2.S stag2.L cdon.L gli2.S cnot1.S gli2.L cnot1.L
